# BAS-0338868

Organism: Homo sapiens
Source: Probes & Drugs

Targets (7):
- SRC (SRC proto-oncogene, non-receptor tyrosine kinase): biochemical pActivity 5.54
- SENP7 (SUMO specific peptidase 7): biochemical pActivity 5.2
- RAB9A (RAB9A, member RAS oncogene family): biochemical pActivity 5.6
- NPC1 (NPC intracellular cholesterol transporter 1): biochemical pActivity 5.25
- RORC (RAR related orphan receptor C): biochemical pActivity 4.45
- SENP6 (SUMO specific peptidase 6): biochemical pActivity 5.16
- CASP3 (caspase 3): biochemical pActivity 5.01
